ZNF267 (zinc finger protein 267)
Homo sapiens, DoRothEA, low-confidence levels D and E

Confidence scale: A (highest, curated) to E (lowest, predicted from motifs or co-expression)

Confidence E, negative mode of regulation (1):
- MMP10 (matrix metallopeptidase 10)

Confidence E, positive mode of regulation (677):
CYB5R4, SNRPA1, PICALM, PSMD12, ADAM17, RLIM, CBFB, LIMK2, RBMS1, RNF145, DBF4, TAF1B, CDKN3, TRIM25, CBX3, NMI, MARCHF5, STK38L, DGKA, WDR43, TTLL4, BACH1, RPS6KA3, GPRIN3, SLC11A2,
TANK, CAPZA1, WAPL, BCL2A1, TDO2, PAFAH1B2, RBBP8, CASP1, MTF2, RP2, PSMC6, YES1, GBP3, PCYT2, BAZ1A, NMD3, FAM3C, YOD1, PSMA3, UGDH, LACTB, NUDCD1, G2E3, NPC1, CRLF3,
ERP44, STAT1, UBA6, YJU2, PTPN22, SMC5, ZNF654, PTPN12, TUT7, FMNL1, CHIC2, TNFSF13B, HNRNPA3, TNFRSF10A, CELF1, ZSWIM4, PABPC1, CD300A, CDC42SE2, CMIP, EDEM1, PXMP2, DNTTIP2, RIPK2, TAP1,
GLIS3, ABI1, FMC1, SMS, ARAP2, CPD, ZDHHC13, TNFRSF10B, CNOT6, ETV7, HYCC1, SOCS5, SCLT1, NAA50, RAB1A, KCNJ15, CD58, LRP12, SMAD3, GBP5, MAGT1, ECT2, PPP1R18, MGAT4A, PHF6,
LCP2, RAPGEF5, TPM4, OTUD4, EVI2A, PGM2L1, RPS6KB1, MLKL, VPS37A, CDC27, CYTIP, GPR183, TRIM38, ABL2, PML, KNTC1, ERI1, DNAJC30, ZNF800, LGALS8, MCCC1, KYNU, MCTP1, PRKX, CHSY1,
BCL10, WDFY1, CNKSR3, PGM3, KIF2A, RUNX1, ZMYM5, EAF1, PLEKHG1, ARK2N, OSTC, CLIC1, PPP2R2A, SNAPC1, ADPGK, NEK6, SRSF9, ANKLE2, ATP8B4, OLR1, FRMD8, ESCO1, LYN, SLC16A6, METTL9,
PSMA6, MAP3K7, ITGB8, SMNDC1, IFNAR2, NUP50, YEATS2, TPM3, ITGAX, ARPC3, CYP7B1, EBLN2, FAM91A1, PSMD6, MALT1, RHOQ, ZNF845, NAA15, ARFGAP3, SSB, NRAS, ZFC3H1, CFB, SLC71A2, LYSMD3,
UBE2J1, PDK2, SRGN, PRRC2C, UBLCP1, CMTM6, ZNRF2, IFNGR2, TMED5, UPP1, PMM1, TVP23B, SLK, CD44, GCA, SAT1, RCOR1, HNRNPDL, BMP2K, CNOT2, PPP4R2, CASP4, H3-3A, RBM7, NFKBIE,
ARPC5, RNF138, SMCHD1, APOL2, SNX10, SRSF1, NOP58, U2AF1, CXCL8, NKRF, CXCL6, SYNJ2, SRPK1, SPOPL, IRF2, SRFBP1, BAG4, TRA2B, ELK4, KLHL5, RUNX2, RASGRP3, STX6, SINHCAF, CGAS,
STRN, BTBD1, ACSL4, ADSS2, RFC2, ALPK1, IRF1, AGTPBP1, CEP170, GPR65, RAI14, RCN1, ETS1, NAMPT, TET2, GPD1L, RPL22L1, STK17A, PTBP1, FYB1, ATXN7, RASA2, RELL1, KLF15, STK3,
SLC25A51, WTAP, FAR1, RBM17, INPP5D, ZNF484, BRIX1, DHX15, ERO1A, EEIG2, NABP1, ZUP1, PTBP3, ATF6, ARHGAP26, SOCS4, ZNF92, ZNF644, COTL1, MARCKS, FUBP1, LIN7C, GK, NCK1, IER3IP1,
ACBD3, TYMP, ZNF121, GPCPD1, CLEC4A, TNFAIP2, EZH2, ETV3, PRRG1, CMTM7, PUM3, MYNN, HNRNPF, PI4K2B, G3BP1, BUB3, RNF2, ARHGEF3, SPAG1, CTBS, RELB, DCAF12, LRRC8B, IPMK, CLEC2B,
ST8SIA4, UBE2D1, MTHFD2, MPZL2, MIER1, FBXW7, NOD2, ZBTB35, DMTN, PPP1R2, EML4, TNFAIP3, BMAL2, TMEM165, AP1AR, PGM2, SOAT1, ATAD2B, RALA, SUSD6, HSPA5, BTG1, TGDS, ABHD13, ARRDC3,
NFE2L2, RAB8B, MSL3, CDC50A, LRP8, PTP4A2, ETV6, NRBF2, CD48, CDK12, DNAJC25, CEMIP2, GTF2F2, ATG3, HSPA13, MAP3K13, CYRIB, DCUN1D5, UTP18, CHST11, BLOC1S2, VHL, UFM1, PATL1, SLC20A1,
CTTNBP2NL, PTPRE, CFAP97, MT-ND6, ELF4, EIF4E, C1GALT1, TFG, WWTR1, NDUFV2, TRIP4, IL7, CIAO2A, TOPBP1, GNA13, SLC71A1, RUBCNL, CD274, MICB, RAB5A, ZNF143, RCC2, RXRA, NFKB2, FAS,
NUFIP2, PMAIP1, TM4SF1, STYX, UBE2D3, TAP2, TMEM167A, PTPN2, ZNF430, HPRT1, ALDH6A1, ITPRIPL1, USP15, RAD18, GNL2, DUSP11, RAP1B, IFNGR1, RALB, USP8, TAF1D, STK4, CSGALNACT2, PNRC2, ASCC3,
R3HDM4, IKBIP, IFI30, CAPRIN1, PRDM11, ENTPD7, MBD2, RNF149, DDX21, GPR160, RASGRP1, IL18RAP, PTPRC, SIPA1L2, SP3, HNRNPC, RHBDF2, JAK3, MXD1, UHMK1, SRSF12, RRAGC, ACTR2, SEC24A, RPL17,
CSTF3, SLFN5, DTX3L, CDK2, HIF1A, PLSCR1, PPP3R1, NAE1, USP32, BTN2A2, SLC39A8, SH2B3, XIAP, SLC30A7, MDM2, DENND4A, CDK17, POC1B, GBP1, KATNBL1, TMEM39A, MAPK6, GART, PDCD10, WDR26,
ERGIC2, KDM5B, VMP1, PELI1, LMNB1, SP140L, FARP2, AMD1, SP140, HSPA14, ARF6, OSTF1, ELK3, AZI2, IQCB1, TBK1, CD80, GOLT1B, ITGAV, TMOD3, RFWD3, SEC22B, SDCBP, TMF1, PGS1,
GATC, KDM7A, LILRB1, TNPO1, SFMBT2, PSKH1, MARCHF1, FKBP1A, ACER3, OTULIN, PRKD2, PPAT, XPOT, PTPN1, VPS26A, RIT1, NUS1, C11orf58, TIFA, TMX3, MYO1E, NLK, SLC25A23, UGCG, SHQ1,
SLC4A7, PRDM1, ZNF207, LRRFIP1, ACAP2, SAMSN1, VMA21, ADAM10, CCAR1, RELT, RLF, GLA, ERICH1, AGFG1, TMEM87B, IL2RG, UBE2W, MINAR1, IVNS1ABP, FNDC3B, UTP6, DYRK2, NT5C3A, ZC3H15, PUS7,
MOB1A, CYTH1, MYO1G, NETO2, MCUB, PRP4K, REL, IFNAR1, MEX3C, SLC2A6, DYNLT3, MIMS1, TOP1, NOC3L, CXCL5, LIMS1, SNX5, IL1RAP, GPATCH2L, YWHAE, IFI16, RABGGTB, CYLD, HYCC2, MYO1B,
HELB, DNAJC2, TRAM1, ABCE1, CASP7, CSNK1G3, STAT4, MPZL1, SH3BP2, SP100, SGTB, NECAP2, UBXN4, MTFR2, MFAP3, ZBTB33, HLA-DMA, VRK2, DNAH17, TEX10, ATP13A3, DMXL2, MBD4, ARL5B, KLHL6,
LIPG, CXorf38, KRAS, DRAM1, SAMD8, PLAU, IL10RB, SEH1L, BIRC2, BID, CBL, PPP1R15B, LSM8, HNRNPD, ZNF468, PARP9, MTREX, RNF19B, FGF7, PRMT3, SERPINB9, DCP2, CCL20, MED6, B2M,
NOL8, PRPF40A, LEF1, IL4I1, HAT1, MAP4K4, TMED7, BIRC3, B3GNT5, IL15RA, ZNF217, WDHD1, NUP58, AHR, GPR84, VTI1A, B3GAT2, PITPNB, RNF111, PSMA2, DNMT1, EPB41L3, ATP2B1, CDC7, ADAM8,
SPRED1, WIPF1, SPCS3, TCIRG1, LPAR6, NFKB1, RASGEF1B, CHD1, IRAK2, LMAN1, ITGA2, SPHK1, ITGA4, GCH1, TDG, ADAM9, UBL7, XPNPEP1, UIMC1, DOCK10, DCAF13, BTG3, MCM9, ZCCHC10, S100A10,
DIS3, SKIL, TMX1, KIAA1586, CSF2RB, PLAUR, PARP12, CYP24A1, DNAJC7, C5orf58, NCOA7, HIVEP1, ACTR3, CTSS, ZNF738, RPL36A, MILR1, LEMD3, DEK, INTS6, GNL3, R3HCC1L, DR1, TMEM123, RB1,
TNFRSF1B, IFT57
